Rimmed vacuoles on biopsy
Homo sapiens, DisGeNET, all sources

UMLS: C1853932
Class: Finding

Score 0.1 to 0.3 (28):
- ACTA1 (actin alpha 1, skeletal muscle)
- EMD (emerin)
- FHL1 (four and a half LIM domains 1)
- HNRNPA1 (heterogeneous nuclear ribonucleoprotein A1)
- HNRNPA2B1 (heterogeneous nuclear ribonucleoprotein A2/B1)
- LMNA (lamin A/C)
- MYH7 (myosin heavy chain 7)
- NEFH (neurofilament heavy chain)
- TIA1 (TIA1 cytotoxic granule associated RNA binding protein)
- TTN (titin)
- VCP (valosin containing protein)
- PABPN1 (poly(A) binding protein nuclear 1)
- TCAP (titin-cap)
- SQSTM1 (sequestosome 1)
- MATR3 (matrin 3)
- HNRNPDL (heterogeneous nuclear ribonucleoprotein D like)
- GNE (glucosamine (UDP-N-acetyl)-2-epimerase/N-acetylmannosamine kinase)
- DNAJB6 (DnaJ heat shock protein family (Hsp40) member B6)
- SYNE2 (spectrin repeat containing nuclear envelope protein 2)
- SYNE1 (spectrin repeat containing nuclear envelope protein 1)
- TNPO3 (transportin 3)
- LRP12 (LDL receptor related protein 12)
- DPM3 (dolichyl-phosphate mannosyltransferase subunit 3, regulatory)
- PNPLA2 (patatin like domain 2, triacylglycerol lipase)
- SIL1 (SIL1 nucleotide exchange factor)
- TMEM43 (transmembrane protein 43)
- ADSS1 (adenylosuccinate synthase 1)
- TTN-AS1 (TTN antisense RNA 1)
